Transcription factor: Pou3f1 (POU domain, class 3, transcription factor 1)
Species: Mus musculus
Database: TransmiR v3, ChIP-seq

Level 1: binding at a predicted promoter (20):
mmu-mir-101c, mmu-mir-125b-2, mmu-mir-135b, mmu-mir-195b, mmu-mir-3059, mmu-mir-383, mmu-mir-3964, mmu-mir-465c-1, mmu-mir-465d, mmu-mir-5120, mmu-mir-5129, mmu-mir-599, mmu-mir-6353, mmu-mir-6394, mmu-mir-6412, mmu-mir-691, mmu-mir-708, mmu-mir-7223, mmu-mir-873b, mmu-mir-875
